# GLIS3 (GLIS family zinc finger 3) (part 2 of 4)

Organism: Homo sapiens
Source: UniBind robust binding sites
Method: ChIP-seq peaks with a well-placed motif match, within 1000 bases of a transcription start site; from most of the collection's experiments

Genes with a site, most supported first, continued:
ENSG00000279704, FBRSL1, MIR6763, PXMP2, POLE, ENSG00000256632, ANKLE2, ZNF140, ZNF891, ZNF10, ENSG00000256825, ZMYM5, AL355001.2, ZMYM2, ENSG00000289235, GJB2, ENSG00000279065, GJB6, CRYL1, IFT88, LOC105370103, IL17D, AL161772.1, LATS2, SKA3,
MRPL57, ENSG00000234685, ENSG00000262619, ENSG00000289217, LOC124903134, SACS, SPATA13, ENSG00000273167, LOC105370295, ATP12A, AL391560.2, ATP8A2, WASF3, USP12, ENSG00000230641, RASL11A, CDX2, FLT3, PAN3, FLT1, ENSG00000279393, SLC7A1, USPL1, HMGB1, B3GLCT,
FRY, AL138708.1, ENSG00000237637, N4BP2L1, STARD13, RFC3, NBEA, DCLK1, CCDC169, CCDC169-SOHLH2, SPART-AS1, SPART, CCNA1, UFM1, LINC00571, LHFPL6, LOC124903255, AZU1P1, ENSG00000215483, ENSG00000230710, SLC25A15, WBP4, NAA16, RGCC, LOC105370174,
DGKH, AKAP11, TNFSF11, EPSTI1, AL162713.2, SERP2, RUBCNL, LINC01198, LRCH1, RB1, RB1-DT, RCBTB2, AL157813.1, ENSG00000289900, FNDC3A, AL161421.1, PHF11, KPNA3, AL136301.1, SPRYD7, TRIM13, MIR3613, ENSG00000176124, DLEU2, ENSG00000275559,
ENSG00000276089, ENSG00000186047, WDFY2, DHRS12, ENSG00000231856, ATP7B, ALG11, NEK3, CNMD, AL354821.1, LINC00395, ENSG00000285764, ENSG00000290963, OR7E156P, ENSG00000219926, PCDH9, KLF12, TBC1D4, LMO7, LMO7-AS1, FBXL3, MYCBP2-AS1, SLAIN1, MIR3665, EDNRB,
OBI1-AS1, RBM26, RBM26-AS1, SPRY2, SLITRK5, MIR4500HG, AL445647.1, MIR17HG, ENSG00000289878, GPR180, DZIP1, DNAJC3, DNAJC3-DT, HS6ST3, RAP2A, AL442067.3, IPO5, FARP1, STK24, ENSG00000224418, SLC15A1, DOCK9, UBAC2, UBAC2-AS1, ENSG00000290577,
AL137139.2, ZIC5, AL355338.1, LINC00554, PCCA, ENSG00000274605, GGACT, TMTC4, ENSG00000289594, FGF14-IT1, FGF14-AS2, EFNB2, NALF1, AL359436.1, ABHD13, LIG4, TNFSF13B, IRS2, LOC101927712, COL4A2, COL4A1, CARS2, ING1, ANKRD10, AL442128.2,
ENSG00000225870, ARHGEF7, ARHGEF7-AS2, LINC00354, ENSG00000229520, TUBGCP3, ATP11A, ENSG00000274922, ATP11A-AS1, MCF2L, ENSG00000235280, ENSG00000289354, F7, F10-AS2, PCID2, CUL4A, LAMP1, GRTP1, ADPRHL1, ENSG00000233613, DCUN1D2, SLC9D1, TFDP1, GRK1, TMEM255B,
GAS6, GAS6-DT, ENSG00000260910, RASA3, UPF3A, CHAMP1, PARP2, AL355075.4, RPPH1, NDRG2, ARHGEF40, ZNF219, TMEM253, ENSG00000258870, CHD8, TOX4, RAB2B, SALL2, TRAV38-1, LOC100421646, MMP14, LRP10, REM2, AJUBA, ENSG00000258457,
ENSG00000259132, CDH24, LOC105370705, ACIN1, CEBPE, SLC7A8, HOMEZ, BCL2L2, PPP1R3E, SLC22A17, EFS, CMTM5, MYH7, THTPA, AP1G2, JPH4, CARMIL3, NRL, PCK2, EMC9, RNF31, PSME2, ENSG00000259529, IRF9, TM9SF1,
ENSG00000288820, GMPR2, NEDD8, NEDD8-MDP1, RABGGTA, AL096870.6, AL096870.8, ADCY4, NFATC4, NYNRIN, KHNYN, CBLN3, NOVA1, ENSG00000258648, COCH, AP4S1, STRN3, HECTD1, NPAS3, SNX6, CFL2, BAZ1A, BAZ1A-AS1, NFKBIA, SFTA3,
NKX2-1, ENSG00000257520, NKX2-8, PAX9, LOC105370455, CLEC14A, LOC112268136, ENSG00000258680, DORIP1, ENSG00000258633, KLHL28, TOGARAM1, PRPF39, PRPF39-DT, LOC100422641, RPL36AL, MGAT2, POLE2, KLHDC2, SOS2, L2HGDH, DMAC2L, MAP4K5, ATL1, SAV1,
ENSG00000289866, TMX1, FRMD6, ENSG00000258537, PTGER2, ENSG00000289424, STYX, FERMT2, AL352979.4, AL365295.1, AL163953.1, BMP4, SAMD4A, MIR4308, GCH1, SOCS4, WDHD1, MAPK1IP1L, KTN1, KTN1-AS1, LINC00520, PELI2, AL138995.1, TMEM260, AP5M1,
EXOC5, SLC35F4, ARMH4, ARID4A, TOMM20L, ENSG00000258658, TIMM9, KIAA0586, GPR135, LRRC9, AL133299.1, PPM1A, C14orf39, AL049874.3, PRKCH, HIF1A, ENSG00000258777, HIF1A-AS3, KCNH5, ESR2, AL161756.1, AKAP5, ZBTB25, ZBTB1, PLEKHG3,
SPTB, ENSG00000288779, MIR4708, MIR625, GPHN, AL359232.1, SF3B4P1, PALS1, TMEM229B, PLEKHH1, AL121820.2, ZFP36L1, ACTN1, ACTN1-DT, DCAF5, EXD2, AL359317.1, PLEKHD1, CCDC177, SUSD6, SMOC1, ENSG00000274330, MAP3K9, MAP3K9-DT, SIPA1L1,
SIPA1L1-AS1, MIR7843, AC004828.2, ZFYVE1, PAPLN, ENSG00000258376, ENSG00000133961, RIOX1, ACOT6, AC005225.2, MIR4505, ZNF410, COQ6, FAM161B, VSX2, VRTN, SYNDIG1L, NPC2, ISCA2, LTBP2, PGF, ENSG00000259687, JDP2, ENSG00000259319, ENSG00000289918,
VASH1, AF111169.2, ENSG00000243225, IRF2BPL, AC007686.3, ZDHHC22, TMEM63C, ENSG00000201384, NGB, POMT2, GSTZ1, ISM2, AF099810.1, ENSG00000284959, AL136040.2, STON2, FLRT2, GALC, PTPN21, ZC3H14, CAP2P1, FOXN3, FOXN3-AS1, CALM1, LINC00642,
LINC02317, RPS6KA5, GPR68, PPP4R3A, AL133240.1, SLC24A4, BTBD7, UNC79, ASB2, CCDC197, OTUB2, IFI27, PPP4R4, AL132990.1, AL049839.3, LINC02279, DICER1, DICER1-AS1, CLMN, LINC02292, SYNE3, GLRX5, SNHG10, TCL1B, TUNAR,
BDKRB2, ENSG00000258691, AK7, PAPOLA, ENSG00000260806, LOC105370645, AL137786.3, LINC02325, ENSG00000235785, BCL11B, CCDC85C, HHIPL1, CYP46A1, EVL, ENSG00000258560, DEGS2, ENSG00000258504, AL157871.6, SLC25A29, RN7SL523P, ENSG00000258666, RN7SKP92, BEGAIN, AL163974.1, AL132711.1,
MEG3, MIR337, MIR665, MIR412, MIR369, MIR410, MIR656, LOC105370670, AL359682.1, DIO3OS, ENSG00000258404, HSP90AA1, WDR20, ZNF839, CINP, TECPR2, LINC02323, LBHD2, TNFAIP2, ENSG00000259717, ENSG00000289917, ENSG00000259374, EIF5, ENSG00000291313, RNU7-160P,
XRCC3, PPP1R13B, PPP1R13B-DT, ATP5MJ, MIR203A, MIR203B, KIF26A, AL512357.2, C14orf180, TMEM179, LINC02280, MIR4710, INF2, AL583722.4, ADSS1, AL583722.2, AKT1, ZBTB42, ENSG00000279140, PLD4, CDCA4, LOC124903398, AL512356.4, JAG2, NUDT14,
ENSG00000257622, BTBD6, BRF1, PACS2, TEX22, MTA1, MTA1-DT, CRIP2, CRIP1, ENSG00000257341, TMEM121, ENSG00000230157, CYFIP1, TUBGCP5, MAGEL2, SNRPN, ENSG00000214265, SNURF, ATP10A, MIR4715, GABRG3, ENSG00000260159, ENSG00000271616, ENSG00000291258, APBA2,
LCIIAR, TJP1, AC022613.2, AC111152.2, LINC02249, FAN1, MTMR10, ENSG00000259720, TRPM1, LINC02352, LINC03034, KLF13, CHRNA7, SCG5, AC123768.5, GREM1, EMC7, PGBD4, LPCAT4, GOLGA8A, ENSG00000261559, GOLGA8B, MEIS2, TSLIG3B, ENSG00000175779,
THBS1, GPR176, GPR176-DT, ENSG00000259409, ENSG00000259239, BUB1B, ENSG00000137843, PAK6-AS1, ENSG00000279409, ANKRD63, AC020658.5, INAFM2, DISP2, ENSG00000289148, BAHD1, CHST14, GCHFR, SPINT1, SPINT1-AS1, RHOV, ENSG00000274798, ENSG00000251161, DLL4, CHAC1, INO80,
ENSG00000285920, ITPKA, LOC105370791, JMJD7-PLA2G4B, JMJD7, AC020659.2, RNA5SP393, SPTBN5, LOC105370792, PLA2G4D, ZNF106, STARD9, CDAN1, TTBK2, TMEM62, CCNDBP1, AC068724.1, LOC124903478, TP53BP1, MAP1A, ELL3, SERF2, HYPK, SERINC4, ENSG00000262560,
ENSG00000227973, FRMD5, EIF3J, EIF3J-DT, TRIM69, AC051619.6, AC051619.4, SHF, GATM, AC025580.3, AFG2B, ENSG00000259342, BLOC1S6, ENSG00000260170, SEMA6D, SLC12A1, MYEF2, CTXN2, DUT, DUT-AS1, SECISBP2L, GALK2, MIR4716, DTWD1, FAM227B,
SLC27A2, USP8, SPPL2A, ENSG00000259678, DMXL2, SCG3, LYSMD2, TMOD3, MYO5C, ARPP19, LOC101928499, ENSG00000280362, RAB27A, CCPG1, PIERCE2, PYGO1, ENSG00000285805, PRTG, LINC03065, TCF12, ENSG00000285253, TCF12-DT, LINC01413, ENSG00000260870, CGNL1,
AC025271.3, GCOM1, MYZAP, ADAM10, ENSG00000286897, MINDY2, MINDY2-DT, RNF111, MYO1E, ANXA2, RORA, AC009560.1, C2CD4B, TPM1, LACTB, RPS27L, APH1B, USP3, SNX1, SNX22, PPIB, OAZ2, RBPMS2, PLEKHO2, ENSG00000249240,
AC103691.2, RASL12, CLPX, PARP16, IGDCC3, RAB11A, TIPIN, MAP2K1, SNAPC5, MIR4512, ZWILCH, RPL4, SMAD6, ENSG00000259347, SMAD3, C15orf61, IQCH-AS1, SKOR1, SKOR1-AS1, PIAS1, CALML4, CLN6, ENSG00000260007, ITGA11, CORO2B,
ANP32A, EWSAT1, GLCE, KIF23, KIF23-AS1, TLE3, AC026583.1, LINC02205, ENSG00000259227, LARP6, THAP10, LRRC49, THSD4, CT62, NR2E3, MYO9A, SENP8, PKM, PARP6, CELF6, ENSG00000273025, HEXA, HEXA-AS1, ENSG00000260729, NEO1,
HCN4, CD276, INSYN1, ENSG00000260469, LOXL1, STOML1, PML, ISLR2, ISLR2-AS1, ISLR, STRA6, AC023300.1, CCDC33, CCDC33-AS1, CYP11A1, ENSG00000261821, ENSG00000286696, SEMA7A, ARID3B, CLK3, AC100835.1, CYP1A1, CSK, ENSG00000261606, ULK3,
COX5A, RPP25, SCAMP5, PPCDC, PRMT2IP, AC113208.5, NEIL1, ENSG00000275645, SIN3A, PTPN9, SNX33, IMP3, CIMAP1C, ENSG00000246877, LOC101929408, AC019294.3, MIR4313, FBXO22, SCAPER, ENSG00000259652, HMG20A, PEAK1, LINGO1-AS1, LINGO1-AS2, LINGO1-AS3,
ENSG00000290666, ENSG00000290667, CIB2, ACSBG1, CRABP1, HYKK, CHRNA3, CHRNB4, ADAMTS7, MORF4L1, RASGRF1, ANKRD34C, TMED3, MINAR1, MTHFS, AC015871.7, ZFAND6, CTXND1, ARNT2, ARNT2-DT, CEMIP, TLNRD1, ENSG00000277782, MEX3B, RPS17,
ENSG00000278013, ENSG00000284803, CPEB1, AP3B2, HOMER2, BTBD1, MIR4515, TM6SF1, AC024270.5, HDGFL3, BNC1, SH3GL3, ADAMTSL3, NMB, ALPK3, PDE8A, AKAP13, MIR7706, KLHL25, ACAN, MFGE8, ABHD2, AC013565.3, POLG, POLG-DT,
MIR9-3HG, AC133637.2, MIR9-3, LOC105371031, RHCG, MESP2, ANPEP, ZNF710, ZNF710-AS1, U7, IDH2, ENSG00000259685, SEMA4B, LOC105370969, FURIN, MAN2A2, HDDC3, UNC45A, SLCO3A1, FAM174B, CHD2, MIR3175, RGMA, ENSG00000288991, AC108457.1,
MCTP2, ENSG00000259275, ENSG00000291301, LINC02253, IGF1R, ENSG00000259424, LUNAR1, SYNM, ENSG00000259475, ENSG00000259341, MEF2A, RN7SL484P, ENSG00000259655, LOC105371022, LRRK1, ALDH1A3-AS1, AC090907.3, PCSK6, ENSG00000289271, TM2D3, ENSG00000289028, TARS3, RHBDF1, ENSG00000278995, NPRL3,
HBQ1, FAM234A, RGS11, ARHGDIG, PDIA2, MRPL28, PGAP6, RPL23AP5, NME4, CAPN15, ENSG00000277142, MIR5587, MIR3176, PRR35, PIGQ, NHLRC4, WFIKKN1, MCRIP2, WDR90, ENSG00000228201, RHBDL1, STUB1, STUB1-DT, ENSG00000279441, METRN,
ANTKMT, HAGHL, CCDC78, ENSG00000279136, GNG13, LMF1, CEROX1, AC009041.1, C1QTNF8, ENSG00000260702, AL031598.1, AC120498.8, CACNA1H, ENSG00000259910, PRSS29P, TPSP1, ENSG00000260991, TPSP2, UBE2I-AS1, UBE2I, AC120498.9, BAIAP3, TSR3, GNPTG, UNKL-AS1,
UNKL, PERCC1, CCDC154, AL031600.3, CRAMP1, JPT2, MAPK8IP3, MAPK8IP3-AS1, NME3, MRPS34, EME2, IGFALS, HAGH, FAHD1, MEIOB, HS3ST6, MSRB1, NDUFB10, RPS2, ENSG00000255198, SNORA78, TBL3, ENSG00000277602, NOXO1, GFER,
SYNGR3, AC005606.2, NHERF2, NTHL1, TSC2, MIR6511B1, RAB26, CASKIN1, MLST8, PGP, DNASE1L2, AC009065.1, ECI1, RNPS1, ENSG00000260778, MIR940, CCNF, TEDC2, ENSG00000260874, MIR6768, TEDC2-AS1, NTN3, TBC1D24, AC106820.4, ATP6V0C,
ENSG00000259784, MIR3178, ENSG00000260565, KCTD5, ENSG00000279901, PRSS27, SRRM2-AS1, SRRM2, ZG16B, PRSS22, AC003965.2, LOC101929566, FLYWCH2, ENSG00000289222, FLYWCH1, FLYWCH1-AS1, KREMEN2, PAQR4, AC004233.3, GREP1, AC004233.2, CLDN9, TNFRSF12A, CLDN6, BICDL2,
MMP25, LOC124900372, ZSCAN10, LOC124903629, ENSG00000228146, AJ003147.1, OR1F1, LINC00921, ENSG00000290183, NAA60, ENSG00000263212, IFT38, AC004494.1, DNASE1, TRAP1, ENSG00000288935, GLIS2, GLIS2-AS1, AC012676.1, CORO7-PAM16, CORO7, ENSG00000275515, HMOX2, NMRAL1, CDIP1,
UBALD1, ENSG00000261442, ZNF500, SEPTIN12, SMIM22, ENSG00000285952, PPL, ALG1, NAGPA, EEF2KMT, AC026458.2, RBFOX1, ENSG00000260338, TMEM114, ABAT, CARHSP1, USP7-AS1, HAPSTR1, GRIN2A, AC027277.2, EMP2, TVP23A, DEXI, SOCS1, LITAF,
SNN, GSPT1, ENSG00000175604, CPPED1, SHISA9, AC003009.1, MIR193B, ENSG00000290391, NTAN1, ENSG00000291273, BMERB1, NDE1, MARF1, MIR484, MIR6511A3, AC009152.6, MIR6511A4, ENSG00000285628, ENSG00000290386, NOMO2, ABCC6P1, AC136618.1, RPS15A, ARL6IP1, ENSG00000260342,
TMC7, ITPRIPL2, ENSG00000261427, KNOP1, GPR139, ACSM5, LYRM1, DCUN1D3, ERI2, LDAF1, DNAH3, MIR3680-1, AC005632.6, METTL9, PDZD9, SDR42E2, EEF2K, POLR3E, SCNN1G, SCNN1B, GGA2, UBFD1, EARS2, ERN2, AC012317.1,
CHP2, CACNG3, TNRC6A, LINC02175, ZKSCAN2, ZKSCAN2-DT, LINC02191, KATNIP, GTF3C1, LOC100128079, GSG1L, XPO6, SBK1, SGF29, AC020765.2, SULT1A1, ATXN2L, AC145285.6, SH2B1, TUFM, AC133550.3, ATP2A1, AC009093.2, ENSG00000284685, ENSG00000289080,
LOC101928188, ENSG00000198106, QPRT, KIF22, MAZ, AC009133.2, ENSG00000238045, PAGR1, ENSG00000281348, SEZ6L2, TMEM219, HIRIP3, INO80E, ALDOA, TBX6, YPEL3, YPEL3-DT, GDPD3, MAPK3, CORO1A, ENSG00000261416, TBC1D10B, MYL11, ZNF48, ZNF771,
SEPHS2, ZNF768, ENSG00000278922, ZNF764, PRR14, FBRS, SRCAP, SRCAP-AS1, ZNF629, CTF1, CTF2P, FBXL19, FBXL19-AS1, SETD1A, AC135048.3, HSD3B7, STX1B, STX4, ZNF668, BCKDK, PRSS8, PYCARD, PYCARD-AS1, RUSF1, RUSF1-DT,
ENSG00000260909, ENSG00000260782, GPT2, DNAJA2, DNAJA2-DT, SIAH1, ENSG00000287469, CBLN1, SYNAGE, ZNF423, TENT4B, LOC124903770, NKD1, NOD2, CYLD, CYLD-AS1, MIR3181, LINC02128, SALL1, LOC105371256, LOC102723323, TOX3, CHD9NB, CHD9, AKTIP,
IRX3, AC018553.1, IRX5, ENSG00000289307, IRX6, MMP2, SLC6A2, GNAO1, GNAO1-DT, ENSG00000279764, AMFR, MT1F, MIR6863, CPNE2, ENSG00000260148, PLLP, DOK4, CCDC102A, ADGRG1, AC018552.3, KATNB1, ENSG00000288753, AC092118.2, KIFC3, LOC388282,
USB1, ZNF319, MMP15, CFAP20, ENSG00000260927, CSNK2A2, AC009107.1, GINS3, AC009118.2, NDRG4, SETD6, ENSG00000289004, CDH8-AS1, AC009055.2, BEAN1, CMTM3, AC018557.3, CA7, PDP2, CIAO2B, CES2, B3GNT9, TRADD, FBXL8, NOL3,
ELMO3, ENSG00000280163, SLC9A5, PLEKHG4, LRRC36, KCTD19, TPPP3, ZDHHC1, HSD11B2, AC009061.1, RIPOR1, AC027682.5, AC027682.4, ENSG00000280214, CTCF, LOC100505942, CARMIL2, TSNAXIP1, RANBP10, NUTF2, CENPT, ENSG00000262141, LCAT, SLC12A4, DPEP2,
NFATC3, ESRP2, SLC7A6, SLC7A6OS, PRMT7, SMPD3, AC099521.3, ZFP90, CDH3, CDH3-AS1, RNA5SP429, TANGO6, HAS3, VPS4A, NFAT5, MIR1538, CLEC18C, ENSG00000247228, EXOSC6, AARS1, DDX19B, DDX19A, DDX19A-DT, IL34, MTSS2,
ENSG00000279815, CALB2, ENSG00000261348, ATXN1L, ZNF821, IST1, ZFHX3, FA2H, WDR59, ZNRF1, LDHD, RPS4Y1P1, CTRB1, ENSG00000240338, LOC100506281, ENSG00000280152, BCAR1, TMEM170A, ENSG00000261717, CHST6, ENSG00000291051, ADAMTS18, AC025284.1, WWOX, MAF,
CDYL2, GCSH, ENSG00000260643, ENSG00000284512, ENSG00000279841, ENSG00000197943, MPHOSPH6, ENSG00000261029, OSGIN1, MBTPS1, ENSG00000260018, TAF1C, ADAD2-AS1, WFDC1, ATP2C2, MEAK7, COTL1, USP10, CRISPLD2, KIAA0513, ENSG00000289551, CIBAR2, LINC02139, AC092275.1, AC092377.1,
GSE1-AS1, CLMB, IRF8, LINC02135, ENSG00000268754, FOXF1, FENDRR, MTHFSD, FLJ30679, ENSG00000260944, FOXL1, LINC02181, C16orf95, C16orf95-DT, ENSG00000131152, FBXO31, MAP1LC3B, JPH3, LOC124903750, ENSG00000260498, ENSG00000260443, BANP, AC134312.1, ENSG00000289563, ZNF469,
ZFPM1, MIR5189, IL17C, MVD, SNAI3-AS1, RNF166, CTU2, ENSG00000224888, PIEZO1-AS1, AC138028.5, PIEZO1, APRT, GALNS, TRAPPC2L, PABPN1L, CBFA2T3, LINC02138, CDH15, ANKRD11-AS3, ANKRD11, DPEP1, CDK10, LINC02166, SPATA2L, VPS9D1-AS1,
VPS9D1, ZNF276, FANCA, SPIRE2, TCF25, ENSG00000198211, MC1R, CENPBD1P, AFG3L1P, DBNDD1, DRC4, URAHP, DOC2B, ENSG00000262920, RPH3AL-AS1, LIAT1, LOC105371430, TLCD3A, GEMIN4, DBIL5P, NXN, TIMM22, ABR, CRK, MYO1C,
PITPNA, SLC43A2, RN7SL105P, SCARF1, RILP, TLCD2, WDR81, MIR22HG, SERPINF2, SERPINF1, RTN4RL1-AS1, AC099684.3, DPH1, SGSM2, TSR1, ENSG00000289388, PAFAH1B1, SAMD11P1, CLUH, AC005696.1, CCDC92B, RAP1GAP2, ENSG00000267129, TRPV3, CTNS,
SHPK, ENSG00000262304, P2RX5, P2RX5-TAX1BP3, ITGAE, NCBP3, CAMKK1, ATP2A3, ZZEF1, CYB5D2, ANKFY1, UBE2G1, SPNS2, ENSG00000229782, MYBBP1A, ARRB2, ZMYND15, CXCL16, TM4SF5, GLTPD2, C17orf114, PLD2, MINK1, ENSG00000230201, RN7SL784P,
CHRNE, ENO3, MIR6864, CAMTA2, AC004771.3, KIF1C, INCA1, SLC52A1, ZNF232, ZNF232-AS1, ZNF594, ZNF594-DT, RABEP1, NUP88, RPAIN, DERL2, MIS12, WSCD1, PITPNM3, MED31, C17orf100, ALOX12P2, ALOX12, AC040977.1, ENSG00000215067,
RNASEK, BACC1, ENSG00000267047, MIR497, MIR195, SLC16A13, ASGR1, DLG4, GABARAP, ENSG00000279641, ELP5, CTDNEP1, CLDN7, ENSG00000262302, SLC2A4, YBX2, ENSG00000224647, ACAP1, KCTD11, TNK1, PLSCR3, AC113189.1, FGF11, ENSG00000272884, CHRNB1,
ZBTB4, ENSG00000181222, TNFSF13, AC016876.3, SENP3, SNORA48, MPDU1, SHBG, FXR2, SAT2, ATP1B2, EFNB3, DNAH2, TMEM88, NAA38, KCNAB3, CNTROB, TRAPPC1, ENSG00000275011, ENSG00000288993, PER1, VAMP2, CTC1, SLC25A35, RPL26,
ENSG00000263809, ENSG00000288750, MYH10, MFSD6L, PIK3R5, PIK3R5-DT, NTN1, AC005695.3, CFAP52, STX8, USP43, AC118755.2, GAS7, TMEM220, TMEM220-AS1, ENSG00000285220, DNAH9, MYOCD, ENSG00000280168, HS3ST3A1, AC005224.1, PMP22, LOC124903931, ENSG00000279660, TEKT3,
TBC1D26, ENSG00000179277, ADORA2B, TTC19, ZSWIM7, UBB, LRRC75A, NEK4P2, ENSG00000128438, LINC02090, AC104024.3, RASD1, AC020558.2, PEMT, AC020558.1, RAI1, SREBF1, MYO15A, LLGL1, MIEF2, EVPLL, TVP23B, PRPSAP2, EPN2, B9D1,
AC124066.1, MAPK7, MFAP4, ALDH3A2, ENSG00000230607, AKAP10, SPECC1, SPECC1-DT, MEIS3P2, USP22, TMEM11, TMEM11-DT, NATD1, KCNJ12, AC068418.1, LINC03146, KSR1, ENSG00000266771, NOS2, PYY2, ENSG00000265060, LOC105371712, PPY2P, FOXN1, PIGS,
PROCA1, RAB34, TLCD1, NEK8, AC010761.6, AC010761.4, FAM222B, FLOT2, AC024267.6, DHRS13, PHF12, PIPOX, MYO18A, TAOK1, AC068025.1, MIR4523, TP53I13, ENSG00000290082, GIT1, ANKRD13B, AC011840.4, TBC1D29P, AC011840.2, KRT17P3, AC005562.1,
ENSG00000248121, ENSG00000290395, ENSG00000290928, ATAD5, RNF135, AC138207.4, NF1, MIR4733HG, MIR4733, RAB11FIP4, RN7SL45P, COPRS, RHBDL3, ENSG00000287506, AC026620.1, ENSG00000265794, PSMD11, MYO1D, MYO1D-DT, ASIC2, TMEM132E-DT, LIG3, RFFL, RAD51D, UNC45B,
RASL10B, GAS2L2, MMP28, AC243829.1, ZNHIT3, PIGW, MYO19, GGNBP2, DHRS11, MRM1, ENSG00000275613, LHX1-DT, AATF, ACACA, DUSP14, ENSG00000289110, SYNRG, AC243585.2, HNF1B, GPR179, SOCS7, ARHGAP23, AC006449.1, MLLT6, AC006449.2,
MIR4726, LOC105371762, RNA5SP440, PCGF2, PIP4K2B, LASP1, AC006441.4, RDM1P5, PLXDC1, ARL5C, ENSG00000280177, CACNB1, STAC2, FBXL20, AC005288.1, CDK12, NEUROD2, PPP1R1B, TCAP, MIEN1, GRB7, ORMDL3, LRRC3C, AC090844.2, PSMD3,
THRA, MSL1, CASC3, RAPGEFL1, RARA, ENSG00000287644, ENSG00000278918, IGFBP4, SMARCE1, AC073508.3, KRTAP3-3, KRTAP2-1, KRTAP2-2, KRTAP2-3, KRTAP2-4, KRTAP4-16, KRTAP4-9, KRTAP4-12, KRTAP4-5, KRTAP4-4, KRTAP4-2, KRTAP4-1, KRTAP9-1, KRTAP9-2, KRTAP9-3,
KRTAP9-8, KRTAP9-4, KRTAP9-9, AC019349.1, KRT15, KRT19, KRT17, EIF1, RNA5SP442, HAP1, JUP, P3H4, FKBP10, KLHL11, ACLY, CNP, NKIRAS2, DNAJC7, ZNF385C, C17orf113, DHX58, KAT2A, HSPB9, HCRT, STAT5B,
STAT5A, STAT3, NAGLU, ENSG00000266929, MLX, RAMP2, RAMP2-AS1, WNK4, PSME3, PTGES3L-AARSD1, RUNDC1, PTGES3L, IFI35, BRCA1, NBR1, ENSG00000267002, TMEM106A, LOC124904138, LOC124904146, ENSG00000279602, ETV4, DUSP3, MPP3, MPP2, FAM215A,
G6PC3, HDAC5, HROB, ATXN7L3, ATXN7L3-AS1, MIR6782, UBTF, AC003102.1, ENSG00000288877, RUNDC3A, ENSG00000267750, ADAM11, EFTUD2, DNAAF19, PLCD3, ACBD4, AC142472.1, HEXIM1, HEXIM2, ENSG00000224505, FMNL1, ENSG00000267121, FMNL1-AS1, ENSG00000233483, ENSG00000267278,
SPATA32, ENSG00000267446, ARHGAP27, ENSG00000263503, CRHR1, MAPT, KANSL1, KANSL1-AS1, WNT3, WNT9B, RPRML, ENSG00000291209, ENSG00000262879, ITGB3, ENSG00000259753, EFCAB13, ENSG00000263293, AC040934.1, TBX21, SCRN2, SP6, SP2, ENSG00000264920, PNPO, ENSG00000234494,
PRR15L, AC018521.4, NFE2L1, NFE2L1-DT, SKAP1, HOXB1, AC091179.1, UBE2Z, ENSG00000248278, ENSG00000251461, RNU6-826P, ABI3, GNGT2, PHOSPHO1, FLJ40194, NGFR, ENSG00000279036, AC006487.2, NGFR-AS1, NXPH3, SPOP, ENSG00000204584, AC027801.1, AC027801.3, DLX4,
ITGA3, PICART1, AC002401.3, ENSG00000250282, SAMD14, AC002401.1, H1-9P, ENSG00000249406, TMEM92, ACSF2, AC021491.4, MYCBPAP, AC021491.1, EPN3, SPATA20, ABCC3, ANKRD40, LUC7L3, WFIKKN2, TOB1, TOB1-AS1, AC005920.4, AC005920.1, AC005920.3, SPAG9,
NME2, MBTD1, TOM1L1, COX11, STXBP4, HLF, MMD, PCTP, ANKFN1, DGKE, C17orf67, COIL, AKAP1, AKAP1-DT, MSI2, ENSG00000286732, MSI2-AS1, CUEDC1, VEZF1, ENSG00000280233, SRSF1, ENSG00000266086, ENSG00000279069, DYNLL2, DYNLL2-DT,
EPX, TSPOAP1-AS1, TSPOAP1, MIR142HG, MIR142, SUPT4H1, MTMR4, ENSG00000289147, SEPTIN4, YPEL2, MIR4729, CLTC, AC091271.1, CA4, USP32, APPBP2, ENSG00000259349, ENSG00000289926, TBX2, AC005746.2, ENSG00000267280, TBX4, AC005901.1, TLK2, MRC2,
LOC107985020, CYB561, ACE, DCAF7, ENSG00000288894, TACO1, MAP3K3, LIMD2, CSHL1, CD79B, AC127029.2, PRR29, PRR29-AS1, SNORD104, SNHG25, SNORA50C, ENSG00000281311, DDX5, CEP95, ENSG00000265982, MIR6080, PLEKHM1P1, RGS9, CEP112, PRKCA,
CACNG5, CACNG4, ENSG00000289877, HELZ, C17orf58, KPNA2, ENSG00000237854, LOC124904048, ENSG00000291214, AMZ2, AC005332.4, ENSG00000290793, PRKAR1A, ABCA5, ENSG00000228639, LINC01152, ENSG00000227036, VCF1, MTNAP1, CPSF4L, SDK2, LINC00469, AC103809.1, BTBD17, GPR142,
GPRC5C, RAB37, NHERF1, ENSG00000266036, MIR3615, GRIN2C, USH1G, OTOP2, HID1, CDR2L, ATP5PD, KCTD2, SLC16A5, NT5C, ENSG00000279035, JPT1, SUMO2, MIF4GD, MIF4GD-DT, SLC25A19, GRB2, ENSG00000265342, TMEM94, CASKIN2, TSEN54,
LLGL2, SMIM5, ITGB4, H3-3B, UNK, MIR4738, UNC13D, WBP2, TRIM47, TRIM65, AC087289.2, FBF1, CDK3, EVPL, GALR2, RNF157-AS1, UBALD2, PRPSAP1, SPHK1, AANAT, RHBDF2, CYGB, PRCD, AC015802.1, LOC122455342,
ST6GALNAC2, LOC105274304, MXRA7, AC005837.4, JMJD6, METTL23, AC016168.4, MGAT5B, AC016168.1, LOC105371899, ENSG00000280122, SEC14L1, SEPTIN9-DT, SEPTIN9, AC111182.1, ENSG00000267506, TNRC6C, TMC6, TMC8, SYNGR2, BIRC5, ENSG00000267676, LINC01993, ENSG00000267737, ENSG00000267432,
CYTH1, USP36, AC022966.1, TIMP2, CEP295NL, AC100788.1, LGALS3BP, C1QTNF1, RBFOX3, CBX2, CBX8, AC100791.2, AC100791.3, AC116025.2, CCDC40, TBC1D16, GAA, AC087741.1, RNF213, AC120024.1, NPTX1, LOC124904076, LOC400627, AC127496.5, BAIAP2,
BAIAP2-DT, MIR3065, MIR338, MIR1250, AC115099.1, PVALEF, AC027601.3, AC027601.4, TMEM105, LINC03048, AC110285.5, ENSG00000289913, ENSG00000279692, ENSG00000278200, ENSG00000289140, ACTG1, ENSG00000289182, AC139149.1, FSCN2, FAAP100, PDE6G, CCDC137, OXLD1, HGS, ARL16,
AC139530.1, ENSG00000262660, MRPL12, SLC25A10, MCRIP1, P4HB, AC145207.2, ARHGDIA, ANAPC11, ALYREF, NPB, SIRT7, MAFG, PYCR1, AC145207.1, NOTUM, ASPSCR1, LRRC45, CENPX, RAC3, GPS1, RFNG, AC129510.1, AC132872.2, SLC16A3,
CSNK1D, AC132872.1, LINC01970, CD7, SECTM1, NARF, NARF-AS2, WDR45B, ENSG00000279613, TBCD, AC130371.1, METRNL, AC144831.1, MIR8078, ROCK1P1, ENOSF1, YES1, AP000894.4, ENSG00000265179, AP000894.3, SMCHD1, CBX3P2, EMILIN2, ENSG00000289061, LPIN2,
MYL12A, AP005329.3, TGIF1, DLGAP1, AKAIN1, ENSG00000285575, L3MBTL4, ARHGAP28, ENSG00000266441, LAMA1, PTPRM, ENSG00000266149, MTCL1, ANKRD12, NDUFV2-AS1, TWSG1, TWSG1-DT, AP001033.3, RALBP1, PPP4R1, RAB31, AP006219.3, APCDD1, NAPG, GNAL,
MPPE1, AP001269.4, IMPA2, CIDEA, ENSG00000280302, ENSG00000289550, AP005264.1, AFG3L2, PRELID3A, PSMG2, SPIRE1, PTPN2, SEH1L, LDLRAD4, GREB1L, GREB1L-DT, ESCO1, ABHD3, MIB1, GATA6, GATA6-AS1, AC027449.1, CABLES1, AC011731.1, TTC39C,
OSBPL1A, IMPACT, TAF4B, AC090206.1, AQP4-AS1, CHST9, DSG2, AC021549.1, AC017100.1, RNF138, ENSG00000265008, GAREM1, LOC112268208, ENSG00000228835, MAPRE2, ZNF24, ZNF396, INO80C, ENSG00000267140, ENSG00000289891, RMP24, ENSG00000278986, ELP2, SLC39A6, ENSG00000288917,
FHOD3, TPGS2, KIAA1328, ENSG00000279678, LOC124904288, LINC01902, SIGLEC15, ATP5F1A, ARK2C, LOXHD1, ST8SIA5, ST8SIA5-DT, PIAS2, KATNAL2, ENSG00000287673, SMAD2, ZBTB7C, ENSG00000286583, CTIF, SMAD7, DYM, ACAA2, SCARNA17, ENSG00000252139, ENSG00000267322,
MYO5B, MBD1, CXXC1, AC105227.1, MAPK4, ENSG00000267713, MRO, ME2, MBD2, TCF4, AC090340.1, NEDD4L, MALT1, MALT1-AS1, ZNF532, RAX, LMAN1, PMAIP1, CDH20, RNF152, TNFRSF11A, ZCCHC2, PHLPP1, BCL2, KDSR,
KDSR-DT, SERPINB8, LOC105372165, CDH7, DSEL, DSEL-AS1, RTTN, LOC105372180, SOCS6, NETO1, ENSG00000263958, CYB5A, C18orf63, DIPK1C, CNDP2, AC015819.1, PTGR3, LOC107985177, AC021506.1, ZNF516, ZNF516-DT, ENSG00000276397, ENSG00000279811, ENSG00000278330, MBP,
GALR1, AC123786.3, ENSG00000263146, SALL3, ENSG00000279077, NFATC1, ENSG00000286186, ENSG00000279397, ENSG00000267287, ENSG00000267409, CTDP1, CTDP1-DT, AC068473.5, SLC66A2, HSBP1L1, RBFA, TXNL4A, AC090360.1, ADNP2, PARD6G, PLPP2, MIER2, SHC2, MADCAM1, BSG,
ENSG00000267751, RNF126, AC004156.1, FSTL3, PALM, MISP, PTBP1, PLPPR3, ELANE, CFD, R3HDM4, AC005391.1, WDR18, GRIN3B, AC004528.1, AC004528.2, TMEM259, RNU6-2, ARHGAP45, SBNO2, STK11, CBARP, ENSG00000267778, CIRBP, FAM174C,
EFNA2, PWWP3A, NDUFS7, ENSG00000248015, GAMT, DAZAP1, APC2, PCSK4, PLK5, AC027307.1, ADAMTSL5, AC005256.1, ONECUT3, REXO1, LOC100288123, KLF16, AC012615.1, ADAT3, SCAMP4, MKNK2, IZUMO4, MOB3A, DOT1L, PLEKHJ1, MIR6789,
OAZ1, ENSG00000273734, PEAK3, AC005258.2, TMPRSS9, TIMM13, LMNB2, LINC01775, AC092068.2, DIRAS1, AC006538.4, AC006538.1, SLC39A3, ENSG00000267001, ZNF554, ZNF555, ZNF77, TLE6, TLE2, TLE5, NCLN, CELF5, NFIC, SMIM24, FZR1,
MFSD12, AC005786.2, HMG20B, GIPC3, TBXA2R, CACTIN-AS1, AC004637.1, PIP5K1C, TJP3, RAX2, MATK, NMRK2, DAPK3, PIAS4, ZBTB7A, SIRT6, ANKRD24, EBI3, SHD, CHAF1A, MIR4746, AC011498.2, UBXN6, PLIN5, SEMA6B,
TIPE1, DPP9-AS1, DPP9, TICAM1, PLIN3, UHRF1, KDM4B, PTPRS, TINCR, SAFB2, SAFB, RPL36, HSD11B1L, MICOS13, PRR22, NRTN, FUT3, CAPS, AC104532.2, RANBP3, RANBP3-DT, MLLT1, CLPP, AC011491.3, ALKBH7,
GTF2F1, ENSG00000214347, MIR6790, MIR3940, KHSRP, SLC25A23, CRB3, DENND1C, TUBB4A, TNFSF9, CD70, C3, GPR108, MIR6791, VAV1, ARHGEF18, ENSG00000267852, ZNF358, PNPLA6, ENSG00000268614, CAMSAP3, RETN, TRAPPC5, LRRC8E, CTXN1,
ENSG00000269139, TIMM44, AC010336.8, ELAVL1, FBN3, CERS4, AC022146.2, ANGPTL4, PRAM1, ENSG00000267986, ADAMTS10, NFILZ, ZNF559, ZNF559-ZNF177, ZNF121, ZNF562, ENSG00000196605, FBXL12, PIN1, PIN1-DT, OLFM2, AC008742.1, SHFL, PPAN, PPAN-P2RY11,
DNMT1, MRPL4, ICAM1, ICAM4, ICAM5, ENSG00000267303, RAVER1, AC114271.1, TYK2, PDE4A, KEAP1, S1PR5, ATG4D, KRI1, CDKN2D, ILF3, ILF3-DT, DNM2, MIR638, MIR6793, CARM1, YIPF2, TIMM29, LDLR, SPC24,
KANK2, ENSG00000267082, DOCK6, RAB3D, PRKCSH, ODAD3, ZNF653, ENSG00000267477, ACP5, ZNF833P, ZNF491, ZNF763, ZNF433, ZNF433-AS1, ENSG00000257355, ZNF878, ZNF442, ENSG00000269242, AC010422.2, GNG14, AC018761.4, TNPO2, HOOK2, AC018761.3, JUNB,
PRDX2, THSD8, MAST1, RTBDN, DNASE2, AC020934.2, CALR, RAD23A, DAND5, LYL1, NACC1, ENSG00000267512, STX10, IER2, ZSWIM4, MIR27A, MIR23A, MIR24-2, ENSG00000267519, NANOS3, PODNL1, DCAF15, RFX1, AC022098.4, IL27RA,
AC022098.2, PALM3, MISP3, C19orf67, ENSG00000141858, ASF1B, AC011509.2, ENSG00000267147, ENSG00000266913, PTGER1, GIPC1, DNAJB1, NDUFB7, ADGRE2, SLC1A6, TEKTL1, SYDE1, HACL2, ENSG00000268564, EPHX3, AKAP8, AC005785.1, WIZ, MIR1470, TPM4,
HSH2D, AP1M1, AC020911.3, AC020917.2, CHERP, AC008764.6, MED26, ENSG00000141979, TMEM38A, SMIM7, ENSG00000268790, F2RL3, HAUS8, OCEL1, NR2F6, MRPL34, ABHD8, DDA1, TMEM221, SLC27A1, PGLS, PGLS-DT, FCHO1, SNORA68, CCDC124,
KCNN1, ARRDC2, IL12RB1, MAST3, AC005759.1, PDE4C, CIST1, IQCN, JUND, MIR3188, PGPEP1, GDF15, SSBP4, ISYNA1, ELL, FKBP8, REX1BD, KLHL26, CRTC1, HOMER3, ENSG00000269019, RN7SL70P, SUGP2, ARMC6, SLC25A42
